Term: hypolipoproteinemia
Species: Homo sapiens
Database: DISEASES (Jensen lab), knowledge channel; confidence from 1 to 5
Description: A lipid metabolism disorder that is characterized by unusually low levels of fats in the blood.
Identifier: DOID:1387
Synonyms: hypolipoproteinaemia; hypolipoproteinemias; hypoprebetalipoproteinemia
Parent terms: is a lipid metabolism disorder; is a Dyslipidemias
Child terms with annotated genes: abetalipoproteinemia (4); hypobetalipoproteinemia (5); Norum disease (1); Hypoalphalipoproteinemias (3)

Genes annotated directly: confidence 5, MedlinePlus (7):
- MTTP (microsomal triglyceride transfer protein)
- APOB (apolipoprotein B)
- APOA1 (apolipoprotein A1)
- PCSK9 (proprotein convertase subtilisin/kexin type 9)
- ABCA1 (ATP binding cassette subfamily A member 1)
- ANGPTL3 (angiopoietin like 3)
- LCAT (lecithin-cholesterol acyltransferase)

Further genes annotated to more specific terms (1):
- SAR1B (secretion associated Ras related GTPase 1B)
